Transcription factor: ZFX (zinc finger protein X-linked)
Organism: Homo sapiens
Source: TFLink, small- and large-scale evidence (part 4 of 4)

Targets, continued:
NBEAL2, SWT1, FKBP7, PLPP6, CNOT6L, EOLA2, MAP4, CALD1, AKR1A1, RNF138, SMYD5, CRB3, RNASEH2C, JMY, MTRES1, ZNF358, PLPP7, SPATA2, NINJ1, C1orf216, ACSL4, SLC1A4, ATXN3, ZBTB18, CYTH2,
ACACB, ADAM9, FKTN, FMNL1, STAMBPL1, CCDC117, GLT8D1, CAMK2D, CHST8, SOCS7, MEPCE, TCFL5, KLHL8, CRIP2, DNTTIP2, C4orf36, CASTOR1, ODF2L, PTPA, TDRKH, SLC48A1, SERPINH1, MED10, GNL3L, NGDN,
SPIN1, KCNQ1, PDGFC, FAM3A, PTPN13, AGO3, PLRG1, TM2D2, MKRN2, CFAP61, AKIRIN2, SENP3, F5, TANGO6, THOC2, TLCD4, ZSCAN22, DDAH2, TSLIG3B, ANKRA2, AK3, SFMBT1, KCNS3, VCAN, GSPT1,
STAB1, CAPRIN2, ANKAR, SAXO2, CHIC2, KCNJ11, BLTP2, ISY1, FEM1C, ZNF407, LYAR, B3GALNT2, KLHL10, MARF1, PRX, CYBRD1, ZFYVE1, ENO3, TLE1, STK26, PHF2, WASHC3, TRIM41, RPL24, COL16A1,
PAFAH2, TMEM18, RELCH, ACCS, GDPD3, HSD11B1L, CDT1, DENND4A, MED12, PKNOX2, JOSD1, HOXA10, ITGA2B, MAP7, DHRS9, MACIR, TRDMT1, HOXD1, SLC44A3, NCMAP, UBAP2, SPATC1, SLC49A3, FNTA, NEK7,
AARS1, LY6G6F, ETS2, RNFT2, COL19A1, PDK3, LHX1, SHH, CBFA2T2, UBE2F, TRAPPC6A, PEX14, THBS3, KCNQ2, SHMT1, TRAF3, PKN2, ANKRD55, CCN1, PPL, PIEZO1, AVEN, FAM193A, CHAMP1, ABHD18,
PPFIA3, SFTA2, ABHD17A, FBXL5, PARVG, LCA5, MANSC1, SLC52A2, PDAP1, AFAP1, SLC4A2, ZNF607, MTRF1, PRKACA, CBLB, RCOR1, TP53BP1, SLAIN1, MRPS17, MCMDC2, MSMP, ATP2B1, SLIRP-OT1, FSD1L, ZNF233,
MTF2, CPOX, PAIP2, NBPF9, DUSP3, MAFG, AGL, MYADM, TAF12, SLC2A4RG, SMURF1, LDLR, SYMPK, PRDM8, NID1, XAF1, UNC5B, ANKRD9, BRD4, CEP131, STK40, PNMA8B, CASP2, NAALADL1, PYGO2,
DDX39A, C1S, LRRFIP1, PABPN1, TAF6, CD52, PON3, MMP17, NDUFB3, SELENOO, RNASET2, ING1, EIF4H, KCMF1, MBTPS1, ARHGAP17, PGBD2, SYCN, KANK2, TMED2, NDEL1, GUCY1A1, KLHL42, RND2, PLEKHM3,
IGKV1OR2-108, AIF1L, MTHFS, GRAMD1A, SLC47A1, SGMS1, GABPA, CALR, ERI2, ZSWIM8, SLC9A7, SIKE1, RPL26L1, FBXW8, RUFY3, IL13, VPS26A, ARHGAP11B, DBI, PTBP1, CACTIN, MAD2L1BP, C3orf86P, LNPEP, APOBR,
KPNA4, RHOG, CRIPT, GPAT4, SUPT7L, FIG4, DNAJC25-GNG10, MTRFR, AP5B1, RPL38, ADGRA1, HMG20A, TMEM135, HSPA1B, EFL1, DHFR, DNAL1, KPNB1, GUCD1, BEST3, GULP1, GGA1, SLC35F6, CLBA1, ESAM,
RBM39, SUN1, C10orf71, ARFGAP3, RAPGEF5, TSHZ1, SDC4, DTD1, CEP15, NEMF, MCTS1, TRAJ53, POLR2D, XPO5, TAF10, CD164L2, LMNB1, RMI1, IGFBP6, ZNF595, PKMYT1, GALNT4, ELF4, CSNK2B, EGLN1,
FDXR, BTBD3, KIF13A, INTS1, ANKRD36, SAC3D1, CRKL, EBF4, H2AZ2, ITGB3BP, NDUFS7, ATP1A3, TES, MAST4, AFF4, ZNF14, PEX16, RAVER1, FOXN2, AGR2, SLC15A2, SLC12A7, COPS9, PAN3, LMO1,
NBPF3, CPM, CCND2, BTK, XYLT2, ATP10B, JMJD7, GLRX, TAFA2, ALKAL2, DHRS13, WDR27, AIF1, MSTO1, MECOM, CKB, STARD3NL, SECISBP2, H2AZ1, SNRNP70, STAT1, IST1, DSTN, PGAP4, F3,
DBF4B, PLOD1, PPCDC, SLC25A22, PTPN20, FTH1, SOAT1, RNF4, LRRC1, CMSS1, FASTKD4, ADAD2, GABBR1, H2AC20, GPATCH2, RNF111, ZDHHC24, TSPAN13, MIS18BP1, POP5, MGAT4A, RASD1, CAMK2B, LLGL1, TRPC1,
ENHO, RAB19, HIP1, ELMO3, RMDN2, BMP7, ZNF213, PIK3R2, POM121C, VWA8, CAMK2G, TMSB4X, CACNA2D2, SDF2L1, CCND3, SMIM26, TAF13, ACTN1, FBF1, TBC1D24, RPE, RTL8A, GRM4, NDUFS8, DHX35,
ADGRE3, RPS18, RPS2, PIGF, CCL1, GLUD1, CIDEB, NOP10, RHCE, FBXW4, FANCD2OS, ZNF638, PSMD3, CNTN6, MRPL55, DCDC2, PSME2, ZBTB43, MTFMT, TIMM23, FOXK2, NDOR1, BIRC3, GLIS1, HIPK2,
EXOC8, OSCAR, ECT2, TNFSF9, PTPRJ, SNTG1, NFE2L1, ITSN2, PRMT1, CCDC146, PPP4R3B, ETFA, ACADVL, SIGLEC15, ZNF100, GJA3, VWA5B2, RHBDD3, SAFB2, PROKR1, MKS1, BCAS4, PGBD5, FOS, LAMB3,
SF3B1, STX1A, TMX3, VPS13C, SH3GLB2, SLC25A4, HAGHL, DNASE2, DHRS7, PRAC2, SHLD2, ITPRIPL2, YLPM1, ORAI2, PLB1, CARD8, IQSEC1, ZKSCAN7, FAM107B, VWA3A, CDYL2, SMURF2, PRSS8, USP8, ETV6,
WDR46, PPP1R3G, C2orf81, SANBR, PPP2R3C, LDAF1, SH3BP5, ZNF318, DTNA, CDIP1, KLHL3, STK10, ARSG, FAM162A, TEKT2, ARHGEF7, GNPDA1, LGR4, SLC9A1, DGAT1, NCS1, TOMM7, TOMM6, MYL6, ALG12,
KCNQ5, GGPS1, TECR, RNF225, LRP6, BATF3, RGS5, IER2, CCDC175, GSKIP, NRF1, SF3A2, COX18, CEBPG, ZNF628, ISL1, PRMT2IP, ADORA2A, RWDD4, MIPEP, GPX1, PSMF1, YY1AP1, ERVK3-1, SMIM10L1,
IGSF9, COMMD2, PRR34, C19orf38, TPK1, UPF3A, SLC35F1, SVOPL, ZNF16, CENPO, SS18, PTF1A, RPL7L1, MPP3, KLHL26, MAP4K1, KRT7, CERT1, RHOBTB1, CDC14B, LAMB1, EYS, PEG10, ALDH7A1, SLC4A8,
KBTBD8, E2F8, LRFN4, BBS4, ELP5, BIN2, THAP2, TSPAN31, USB1, VAMP4, RGPD8, FAM184A, EIF4EBP3, G3BP2, ZSWIM4, ATP8A1, ACAD9, RARRES2, STX3, ARMH4, TLCD1, RPL22, MTHFR, ALG10, GOLGB1,
MEGF8, ZNF223, NOMO3, MACF1, TPR, CACNB3, ETV2, HIPK3, PFN4, ZNF268, KDELR2, AMPD3, HMGCS1, KDM3A, AP4E1, EXOC1, UCP3, TIMM17A, PRSS51, GAR1, SPATA24, COA7, LIN52, RIC8B, SLC44A4,
PSTPIP1, MIMS1, GNAL, ZNF514, PPAN, MPST, IER3, TRAPPC10, NSUN2, PLAGL1, AHSA1, FBXO40, DRC7, PCK2, HPCAL1, UQCC4, IRAK3, INCA1, CFAP52, PRSS12, PCCA, TSPAN14, PNRC1, CFAP45, LCORL,
NUDT15, TMEM222, CD63, PRICKLE1, HINT2, ACTMAP, CLASP1, CSNK1G3, EPS8L1, PGLYRP4, UBP1, SEC61B, ZFP36, HIGD2A, CCSAP, BCLAF1, DNAJC8, PPP1R3E, KPNA5, PIWIL2, PLSCR3, SULT6B1, DAZAP1, LSM1, ZNF382,
CDHR3, ATXN1, CEP76, COPS4, RXFP4, SKIC2, CCDC134, RPUSD1, CHEK1, FANCG, C19orf47, CRELD2, PRKCA, PLEKHA7, CPXCR1, TBCK, CTDSP2, LRRC45, LOXHD1, MOCS1, RPL37, DRC10, BTG1, FAM241A, PRCP,
SLC2A6, PGRMC2, GTF2A2, IFI30, SIRT6, RBBP7, RAB34, ADORA1, STAT6, ATP6V1E1, GAREM1, MYOM2, NUP153, KPNA1, RIPPLY2, ZC3H12D, MAP1LC3B, WNT7B, PTH2R, LRRC47, PI3, PUS7L, RBM26, TYMP, TSC22D4,
BRWD1, ZNF592, GNA11, SHISA2, RANBP17, BEX1, TCEANC, LMNA, TGFB2, ADIPOR1, RPL7A, TUB, BEAN1, TMEM168, SFPQ, JADE1, NDUFAB1, CYB5A, ATP5MF, PARP2, MRPL15, CRAMP1, B4GALT6, GNL1, SEC23IP,
GPX8, ZNF593, KIF22, PRR23E, OSTF1, WFS1, OSBPL5, RAD23A, ZNF222, MMP23B, TSPAN3, CPNE1, SLC7A8, TBC1D22B, MRPL24, PDHA1, RRAGA, ADHFE1, PPP1R35, PKIB, KLHL9, TRIM35, ESF1, ORC5, PRIM1,
NCK1, IFNAR1, PIGC, TBP, PRKRIP1, STK33, CSTF1, COPG2, LAMTOR3, CUL7, CDC25A, EXOC6B, ZNF512B, POLR1D, NLRP1, PRPF6, MCU, C8orf82, SSU72, KLF2, TSHZ3, MED25, TRIM17, GPHB5, SCAMP2,
FMC1, PSMG3, SPAG16, SOD1, UROD, ITGA3, NHERF1, BCR, POLR3B, LRRC37A3, TMEM120A, KLC4, TAMM41, SLC10A7, SMYD3, MTHFD2L, FAM78B, GPR75, TNNC2, ATL2, TAS1R1, LRRC8C, RINL, MPV17L2, ZDHHC11,
GPR146, FBXO5, SMTN, TNFRSF10D, BZW1, BBS9, G6PC3, RNF113A, JUP, HYAL2, HIGD2B, ZWILCH, EVA1B, FECH, EGLN3, EEF2, GSN, DCLRE1B, GAS7, SIN3A, SREBF1, DCTD, CCHCR1, ACAD8, GPR85,
PHLDA2, SAP30, AK7, PLAT, NFIB, AHSA2P, BET1L, MMP24OS, ARFGEF1, PPP1R15B, ENTPD2, PTGES3, OCRL, SGPL1, TXNRD1, TEAD3, CDH17, MIX23, FAM81A, ST6GALNAC1, DTX4, LYPD6, RSAD1, TMSB15A, GPBP1,
ICAM4, DCPH1, MYO19, PLEKHA4, PALS2, PSD3, TLL2, SAAL1, LRRC34, CSNK2A2, MRPS7, MYEF2, ATP5ME, OPRM1, ARL2-SNX15, PA2G4, SDHAF4, MASTL, IL17RC, SAXO6, COL24A1, UQCC3, SLC41A1, UVSSA, EXOC4,
DZIP3, FCF1, ROBO1, PRSS21, RRP15, BCL3, CFAP91, ALKBH5, PURG, NIF3L1, UBE2D1, TNNI2, SLC66A1, NTRK1, DOCK3, CCSER2, TMEM191B, TAFAZZIN, SYT7, PCYT1A, PODXL, PDE3B, TMEM177, ABITRAM, MAPK4,
AADAT, BPHL, CDC45, MRTFA, CYP51A1, IL17RB, TSLIG1, ITGA4, APAF1, EMC3, E2F7, MAML1, ASB13, VOPP1, SDC1, TNFSF13, FAM169A, ZBTB26, CYP26A1, ZNF433, MEF2A, TFCP2, TICRR, VCPKMT, SIX1,
ABTB1, STAU1, MCTP1, RASSF7, TSSK2, MOGS, APRT, PSMB3, TNXB, BAIAP2, SMARCA4, CHMP5, NBDY, RIPOR3, FBXL8, RMP64, PAIP2B, AMACR, GCAT, VPS53, PEAR1, DYNLT5, ELOF1, WARS1, NSA2,
TNNI3, IL11RA, NUP155, TRIM27, GOSR1, SRA1, IVD, KRT36, PINK1, MAPK15, KLC1, ABRAXAS1, ZFYVE28, NFATC4, RMND1, CYTH3, ZDHHC8, TMEM175, TYRO3, PSMC3IP, ARCN1, PQBP1, ZNF18, AATF, MTRF1L,
UNC93B1, FSAF1, HSPG2, EPHB4, EPB41L4B, PARP6, PPP3CC, SOX12, MARCHF6, RPS8, LONRF1, HCN1, CCDC149, JAK3, CHMP4A, FOXB2, GBA2, ARHGAP25, SNRNP27, STARD6, DUSP28, RENBP, RFXANK, CCNL2, ROMO1,
ZNFX1, MRPS34, FBXO15, GTF3C2, ZNF764, POFUT4, FLOT2, PRR11, HSPA14, REDIC1, RPS12, SNAPC5, PLAU, MLLT10, LRSAM1, CLSPN, SMG5, FAM76A, ZC3H11A, CCNA2, MARCHF7, SFXN5, CNDP2, MAP3K3, FAM117B,
ZNF665, LDB1, DNAH7, PHB2, NR1I3, RUFY4, BICDL2, PDE8A, CDC25C, RNF103, TSPAN17, ZNF550, LARP7, ANKRD17, SMIM29, SERINC5, PPP6R1, COXFA4L2, NUFIP2, MED29, ZNHIT3, RSL24D1, ITPK1, METRN, TADA3,
MDM2, ELOB, MAP3K7, INPP4A, ASIC1, RARS2, PODNL1, ASB6, SNX12, MSH5, FDX1, CENPS-CORT, NEUROD2, PRR19, VASN, MCM6, SPI1, CTNNBIP1, GCSAML, ZC2HC1A, ERCC5, SMC1B, APBA2, AKR1B1, LRCH3,
CLUL1, SLC30A10, RGS17, SMC3, LAPTM4A, THRAP3, PNN, ZNF165, KRT10-AS1, SCIMP, DPP8, JAKMIP1, ZNF605, AHI1, CYBA, RAB40C, EFR3A, TMEM231, LGR5, BLOC1S2, P2RX6, EVI5L, WDR89, CHURC1-FNTB, TARBP1,
MYO1C, ZNF816, TUBGCP6, PLEKHH1, SEC24B, CD19, C2CD3, NBN, CXADR, HIRIP3, DZANK1, ACADS, SMIM10L2A, NEURL3, NCBP2, GPR148, GRTP1, VPS39, DROSHA, SV2B, ZBTB7B, NR3C1, KHNYN, ZC3HAV1, STXBP2,
UNKL, ZFP69, SERF2, RFK, MST1, CD163L1, GTF2A1L, ATRX, EXOC3L2, ZNF207, WBP11, NRBF2, LAP3, SCGB2B2, ARMCX5, SHB, NAPA, CES3, HTR7, EIF1AY, ADRA2B, HAUS6, ABCC3, CD302, TMED10,
FOSL2, DCT, TUBGCP4, NELFCD, TXNDC11, ARAP3, FKBP4, ATP6V1H, TRIR, COL6A1, EBF3, SSR3, GRPEL2, NEDD1, TTLL1, PLS1, ABCC2, GK5, VAMP1, CBX1, USP31, TUBB6, ZKSCAN1, KCTD21, DOCK6,
MYLK3, TSNAX-DISC1, SMARCD3, ATP13A1, RCOR3, ATP7B, FARS2, ULBP1, PGR, FAM227A, COL4A2, VAMP2, GOLGA2, RPRD1A, NOP9, USP40, NFKBID, SUSD1, EXOSC1, PIP4P2, CFAP97D1, CEP162, INAFM2, ZBTB42, NCOA2,
AP1S2, DPCD, IFT80, EIF2S3, DSC2, TMEM182, PYCR3, TUBD1, LHPP, TCF24, NXT2, TFPI2, CHST7, TCIRG1, SMIM10L2B, FGFRL1, HEXIM2, FAM111B, RGL3, BUB3, MAP2K4, CPT1A, PNCK, DHX38, CKS1B,
ARHGEF19, DPH2, RAD9B, MBOAT2, ATP6V0E2, CGGBP1, PCBP4, CERS6, RPL18, C12orf76, MED7, MCOLN3, STKLD1, ZNF79, SPRYD7, VRK2, NIPA2, ZNF513, SLC22A11, CCNO, CYSTM1, CLDN15, GRID1, CCT6A, CNOT10,
PHF8, CNOT1, MAPRE2, RNF150, LRP5, COL9A2, SACK1A, ZNF354A, SCAF11, RASGEF1C, FBXO46, PAN2, SECTM1, SNX19, NHSL1, VASH1, ANKS6, PPP1R12C, ARHGEF25, MRI1, SCAND1, PIK3CD, CPEB1, RASSF5, ZBTB49,
FAM222B, TMA7, STARD8, NMT1, SLC25A12, MRPS28, MYO5B, TNF, BYSL, SSR1, SLC4A1AP, ZNF780B, TMEM44, SUMF1, RNF227, AP1B1, SVIP, EFCAB11, KIAA1217, DOCK8, PCNX1, ANXA11, UBN1, TMED4, IPPK,
ALS2CL, TADA2B, RALA, STXBP3, FAM168B, COX6C, SHOC2, ALDH1L1, ZAN, MRLN, SPART, ETNK2, TM9SF1, RFC4, AJUBA, PRPH, TRIM52, KDM6B, GOLGA1, GJB6, TUBB4B, PRDM2, EIF2B4, SCPEP1, ZNF618,
GTF2F1, MTMR3, TP53TG5, PXT1, OTOP2, EIF6, MGST1, GTF3A, RAB27B, TMEM87A, GLB1L2, RRP9, CACNA2D3, PDP1, COPA, SPRING, ZBED4, DGKZ, S100PBP, ADPRM, CPB1, RPL39, CDCA7, ZBTB24, KBTBD2,
STYX, MYO9B, WDR25, PKP2, CABP4, IGSF9B, ACVRL1, ZFYVE16, ENTREP1, CCN5, MEA1, RPLP1, STOML1, GART, KRT80, PRPF39, SLC3A2, NMU, LOC400499, ITGA6, EP300, LOXL3, ADNP2, SLC39A6, ERMAP,
ARFGEF3, FAP, PSMD12, SLC39A7, ACSF2, SNRPA1, TYW1, SHFL, IRGQ, FBXO17, MAP7D1, SERPINI1, DIP2B, CFAP73, AHCYL1, MTUS1, BRME1, CNGA1, POM121, CASC3, MPLKIP, SPDYA, PPT1, DRG1, RAF1,
TLE7, AQP11, NDUFAF5, CNTROB, PTH1R, SMG6, KCNH5, GBX2, CHPF2, CRYL1, MED13, GRM3, VMA12, SGPP1, ABCB7, TOB2, SCRIB, CDK6, MAFF, MGMT, CWH43, SPHK2, NUDT4, FCRL4, LARS2,
IMMP1L, SPATA18, COG3, SSH2, PTPN12, AASS, ATF5, TFG, KLHL35, NDRG2, SEC11A, SPPL2A, EZH2, ZNF200, TCAF1, P2RX4, TBC1D17, PSPH, C3orf38, DNAJA1, ACADL, MBOAT1, DIRAS1, PLPPR1, UNC79,
OR4C3, CYP26B1, SREBF2, VKORC1L1, CUEDC1, BCL6, POLDIP2, RELB, CFAP184, DMXL1, PTPDC1, RAB3IP, HOXC10, EIF3D, MOSMO, DDX42, ABLIM3, UBE2E2, FKBPL, ADGRL4, CSMD1, FOXP1, NEDD9, EVA1C, TNFRSF13C,
C18orf54, MEIOC, C2, CYTH4, CCDC125, SYNGAP1, SURF2, FLNA, PHKA1, CCRL2, SHBG, RAB31, RND1, ZBTB12, ERC2, DHRS1, SLCO5A1, PIP5K1C, LIMA1, VBP1, CERS2, SARNP, LINC02961, WDR76, TTYH3,
C22orf46P, MBD4, UAP1L1, RPL15, ASNS, WT1, GKAP1, USP45, SLX9, SNX32, SIRPA, PYCARD, SUN3, CLNS1A, DOCK10, UGT1A10, RAB8B, PRRT1, RPS24, DECR1, THAP6, WDR20, RBM45, SULF2, NUDT4B,
DDX3Y, ZNF704, ITM2B, SLIRP, KDM1A, SLC5A6, C5orf15, MYG1, CHD6, GPATCH11, SLC35H1, SLC25A20, PITPNA, UBE2O, CCDC71L, USP2, ELF2, ERCC2, BCCIP, TUBE1, UBL7, MED23, GDF15, PIK3IP1, DLC1,
APEX1, ZKSCAN4, LITAF, NOCT, ZKSCAN3, EEF1AKMT4-ECE2, RHBDL3, RBM20, GARIN5A, KCTD14, ZNF283, POLR1E, MMP11, HAGH, DLEU1, STK32C, STX10, PET100, STXBP4, TRAF2, CHMP2A, PTPRS, IKZF2, CDS2, ZNF853,
YEATS2, PPIL4, TMEM14C, HMGB1, RELA, ACOT7, MLH3, NCSTN, SPDL1, EDEM1, NFKBIB, YARS2, NT5C3A, CDH22, SDR42E1, DUSP5, DLGAP4, ZNF446, TGS1, PLGRKT, TMEM8B, CHST2, PARL, RNF168, GPR35,
ASH2L, ERFE, TBC1D32, AASDHPPT, GNB2, TMEM131L, TEN1, COL4A1, DDIAS, UGT1A7, DDX18, RBBP9, KIAA0319L, VPS13B, MSRA, DAW1, SPAG4, AMOTL1, RB1, RRAGD, CFAP43, PURB, KCNC4, VTI1A, DENND4C,
BCAP31, SH3BP1, ST3GAL1, CLEC16A, ZNF646, KAT14, TRIP4, VPS4B, GTF2IRD1, RAI1, CLSTN3, KATNBL1, RBM34, AIG1, KCNAB1, TMEM210, PABPC1, PTEN, ARF5, FAM117A, TBX5, NFKBIA, EPB41L2, TXNDC17, TIMM29,
SLC39A9, DHRS4, LIN9, SAMD8, ALMS1, PPP1R16B, ANXA2R, ASCC3, SLC19A1, LIFR, ANO7, ADAMTS9, TRIM58, PRUNE2, ISCU, TATDN2, IRAK2, PCYT2, XKR5, UROS, STMP1, APOE, DLG4, SEMA3B, KIAA0930,
ITGA7, CP, RASSF10, WHAMM, CBLN3, PITPNB, SCMH1, ADGRA3, PRDX2, SLC7A5, BRI3BP, PCNT, SYDE1, TMEM132E, ANKRD24, RIBC1, DSCC1, TUBA1C, SUFU, PCBP1, CPQ, OCC1, CHMP4B, SYN2, PIK3CB,
PPP1R3D, HNRNPDL, NCAPG, DDHD1, CBX2, RBM25, COPG1, SLC39A10, PHYHIPL, ENO1, E2F5, BMP8B, NT5DC2, INHBB, CACYBP, SACK1D, FAAP24, KANSL2, EMC8, TBC1D31, FAM13A, DHX34, NKD2, CRYZ, TRAPPC4,
SLC26A2, KAT2B, CC2D1A, ZFP36L2, SERINC1, TMEM214, GOLGA4, NMNAT2, ZNF575, COQ3, HECTD1, ANK1, DNAJC10, MRPS24, PDE5A, WDR6, C6orf120, NAP1L4, ITPRID2, CHTF18, TENM2, DHX32, KHDC1, GRIA4, ATP11A,
BEND7, SLC19A2, RAB11B, TOR1B, PPIA, SEMA3F, MSL3, TCF25, NDUFAF3, GGACT, NRDE2, PGPEP1, RPS26, BLOC1S6, TMEM229A, CST3, CEPT1, PLAUR, C16orf46, CSGALNACT2, FBXW7, REXO1, POU6F2, MATK, CLCN2,
TTL, NPEPPS, LAPTM4B, CORO1B, TPGS1, ART5, WNT7A, ARHGEF2, DFFB, TPD52L2, GEMIN5, CIMAP3, CLTCL1, NAT1, COPS7B, APBB1, SEC24C, PPIE, SLC2A1, TIGAR, DVL2, SLC7A6OS, BCL7C, ARF3, MADD,
MMAA, EPS8L2, DCAF11, PHTF2, NECTIN2, FAM50B, THUMPD3, BIN1, AHNAK, GFOD1, CALN1, MROH6, AFMID, STARD10, RPS6KL1, HTRA3, PYROXD1, MTHFD1, CHRNB2, ZNF418, SLC16A1, LYPD6B, SETD3, AVPR1B, ATP6V0E1,
BKGD, SDHC, SRSF8, PRKCD, HTATSF1, FNBP4, ZNF117, STT3A, DNMT3A, MYLIP, RBL1, CHKA, FAM50A, SRRM5, PHF21B, CD2AP, DNAI1, OR2AT4, TMC5, GFPT1, ELF1, VPS28, ORMDL1, LTO1, BLM,
BCDIN3D, FLII, PPP1R13B, TOR3A, GALR2, RMND5B, GDAP2, RAB17, LRRC20, ALG13, TCF19, ENTPD4, COTL1, EIF5, PPP1R13L, ALG14, JARID2, PGBD4, BTRC, RARS1, DOT1L, DNAJB9, NSMCE3, MNT, ARK2C,
REEP5, DCXR, LYRM9, COLGALT2, ALDH18A1, RIPOR2, ATG9B, CKS2, SIAE, CYP1A2, VENTX, ZNF25, SH3BGRL3, FAIM2, PSKH1, POGK, RAB3D, FIGN, ANKLE1, ASF1B, NIFK, TRAPPC13, COX10, CCDC194, CCDC88A,
AKAP10, TMCC1, CCDC171, CDK9, ZNF667, NDUFA9, TCTN3, CIAPIN1, SCYL3, PRMT2, GMFB, OCIAD1, CA10, USP6NL, RNPEP, FAM171B, LBHD1, ATG16L2, RPL23A, HDAC2, GTF2B, VAT1, APBB3, NLE1, ZNF674,
MYO6, ZNF2, MACROD1, TACR2, OCIAD2, RAB6B, NENF, CCDC191, LIPT2, PATL1, OXSM, MAG, CPLANE1, C3orf52, NR1I2, USP11, ATF1, PTPMT1, FA2H, RNF215, CTPS2, EIF2B1, DNAJA3, ABCA13, PPFIBP2,
PGRMC1, C1QL4, BIRC5, ADTRP, NDUFC1, BOLA1, PEX11A, HDIP1, EDF1, SELENBP1, ABCG4, CDKN2C, NME4, SLC25A43, CYCS, ALDH1A3, BFAR, H2AC11, MSN, CISD2, LMTK2, CEP83, CYB5D1, TMEM130, ZNF43,
ZNF75D, LINGO1, PIGL, USP51, TNFRSF11B, SFI1, CLPX, SMAD6, ZNF425, RPP38, LOX, SNX5, TRA2B, NRROS, TRIM24, UBA7, PPARG, SLC9B1, CASTOR3P, SPHK1, CIAO2A, DDX31, CNPY4, BRIX1, DDX28,
KLHL32, NUDT3, SUPT5H, KLF13, NUDT21, METTL2B, AIFM2, ALDH5A1, UHRF1, SPOP, IL22, RHOBTB2, FAM91A1, PER3, TET2, HTR6, CDKN1A, CCT3, CNTLN, FEZ1, DPP10, FRMD4B, BEX3, MARK3, DNAI7,
HLCS, ZC3HC1, EHBP1, NUDT6, DOCK5, PIGN, SGO2, DNAJC4, TDP2, XAB2, TPCN1, GOLM2, ACTB, TG, ZBTB35, S1PR5, FTSJ1, TDRD10, PDE4D, ZNF529, EPB41, EIF4G2, HOOK1, FANCL, ZNF778,
ARL6, RPLP2, ASMTL, PFN2, GNE, CDPF1, FBXW11, GDF5, GLS, KIF21A, CCS, TAF11, CDCA3, ONECUT1, PDZD8, PLEKHO2, AKAP9, EMP1, PRIMA1, NDUFC2-KCTD14, ZSCAN25, KAT6B, TTC14, NMRAL1, SLC38A6,
SLC16A2, MAP3K6, PIP4K2C, TRIM3, CSTF2, FHAD1, SLC29A1, ZNF263, GDPD1, SRRM3, PLD1, PROSER1, DMGDH, FEM1B, PATJ, MANEAL, NALF1, TOX4, HAPSTR1, OGFOD3, SLC35B1, TELO2, ZNF487, CSTF2T, ZFX,
PGM2L1, CD33, LYL1, C20orf96, RAD52, PDCD2L, DNAH8, TNPO1, CYP20A1, LCK, KDM5D, LAMP1, RP9, ATP6V0C, VIM, STMND1, MAP3K15, MRAP2, SUB1, CHCHD3, ANAPC16, RTEL1, SOX11, TRMT2A, ANKRD50,
ERBB2, FAM219B, CHMP1A, AFG1L, GRHL2, ZNF749, PRELID3B, KCTD7, PACS1, SPTBN5, TST, YWHAQ, PSMB6, SLFN13, PAG1, LYPLAL1, TTLL11, DENND4B, ANKRD18A, NCAPG2, DBF4, IL5, HECA, RSBN1L, CPEB2,
QSOX1, MEMO1, ECPAS, RAC3, SYCE1L, PHKB, KIF26B, MAST1, ZNF622, KLHDC7B, COPRS, CD55, ZMYND19, KCNH6, MFAP4, SNX30, UPP2, KDM5A, SGCB, CSRNP2, KLHDC1, FRMD3, LARP4, ZNF491, BSG,
DMAC2L, PLCH1, ARHGAP32, C6orf62, B3GALT4, USP22, ZNF35, DYRK4, CIBAR1, ZBED1, ZNF597, GON4L, RAB4B, DHX29, BLOC1S5, TGFB1I1, DTX3L, BOC, SPAG1, THAP9, DIXDC1, PRELID1, PARP9, ATP13A4, KCNJ10,
NUP160, BMI1, ZNF584, TASOR, NKX2-1, HOXA9, REEP6, BANP, SNX15, NCR1, EML1, ME1, MRPS22, NECTIN4, TTC4, HLA-DMA, LRRC32, ZSWIM7, AGO4, SERBP1, MAPK1IP1L, EML3, ABCA7, TLCD3B, XYLB,
ZYG11B, YJU2, FADS3, ENTPD6, SPCS2, ZSWIM5, BMS1, RLN2, SPRED2, PTCD2, POLR3H, RFNG, MITD1, FANCC, GPBP1L1, MFSD8, CDC40, DHRS2, GTF2I, CNTFR, RBM27, VAPB, IFNA1, BCAT1, GSE1,
TRAPPC11, TAB2, BAX, ZNF71, DIO2, INTS6, MSI2, BCL10, MPG, PECAM1, RAB9B, TMEM52, ABHD17C, ZNF775, PTER, SEC22C, ZFP91-CNTF, INTS5, PES1, EBP, MALT1, SERHL2, SMU1, DRAXIN, HPS1,
LDLRAD2, FGF21, TMEM145, RIN3, PPWD1, RICTOR, KDM4B, AKR7A2, TINF2, NACC2, P2RY2, SMG7, IL6R, CDHR1, RPS6KB1, PTRH1, DYNC1H1, CAND1, MKX, GRAMD1C, SNRPG, VPS50, PRICKLE4, MAN2C1, QRFP,
TM7SF2, ZNF837, ZHX3, CLCN3, RTRAF, SEMA3G, PPP2CB, NPW, ENAH, ORMDL3, FAAP20, C1QTNF8, TMEM260, MRPL58, APOBEC3H, MFSD1, SMPDL3A, NEIL1, PIMREG, DGKA, INHBA, NPHP3, MBD3L1, WDR44, TEX30,
EIF4E, CFAP97, GFI1B, ZNF184, ETNK1, ARF1, CLTB, MTMR2, GRHL3, UBE2W, MTIF2, BBS1, MED17, SCAP, TPGS2, SFR1, ROBO2, DOCK11, NDFIP1, SLC25A23, COLQ, AP2M1, N4BP1, HCN3, SAR1B,
RSPH3, HM13, PLAA, PCMTD2, TMEM120B, VCP, RASSF4, TMEM62, PEX2, SLC66A3, DEAF1, COPS3, ZNF852, ZCWPW1, FAM171A2, TMLHE, PGAP2, ADAM10, BPNT2, ANKRD12, MED22, UBE2N, TAP1, CHCHD2, MFNG,
SMARCC1, STEAP1B, IPO7, TOMM20, ICA1L, NME3, COPB1, MSL1, NBPF12, MAGEC2, MARCHF9, ACAT2, SLC7A1, RRM2B, MANBAL, BBS2, GTSE1, CCNB1, ATP23, OXLD1, ANKMY2, CCDC91, CTU1, EAF2, RCN1,
TMEM50A, ZNF189, EPB41L1, FOXL2, NFKBIL1, LSR, ZNF784, COX19, STX7, ZNF547, C2orf92, IFITM3, LAYN, PPP2R2A, SERPINE2, C19orf81, HMSD, SNAI3, KIAA0232, RPAP2, CILK1, KCNJ3, RGP1, GABRB3, NEIL3,
GPATCH1, NUDT5, SYNJ1, VPS18, PCBD1, JOSD2, IFT54, ZNF768, GRAMD2B, CKLF-CMTM1, CAPG, STK17B, TMF1, ULK2, YBEY, CFAP251, PLEKHB2, KANSL3, HMGCS2, CYC1, FSTL3, ZNF649, JUND, STK31, HNRNPU,
ARHGDIG, GAB3, ASPHD2, SLC35A5, GSTCD, GPD2, AKAP6, GPN3, C16orf54, MIEN1, PSMB4, TNIP1, PREX1, STK35, FANCD2, TGFBR3L, DDX60L, HSPE1, CARD10, MED30, ELOVL4, HOXA7, TAL1, TACC3, FEZ2,
GMPPA, NUP54, FAM168A, C2orf15, AK2, WDR35, CEP95, AAK1, EIF2B3, CRY1, UBR1, ALDH1L2, VPS54, JUN, KCTD8, VPS41, EIF2AK2, TMEM68, GNPDA2, VARS1, LPCAT2, MSH6, RPL3, H2BC12, YIPF2,
SH2D4A, ZCCHC2, CDC42SE2, BRSK1, IL17RD, STAP2, PXMP2, METTL24, HPGD, COX14, CC2D2B, PRORP, ATP6V0A1, PIERCE2, GALNT12, FADS2, ASIC3, GLOD4, TMEM230, TWIST2, SLAIN2, ABHD14A, CORO2A, NCOA6, SFSWAP,
PAAT, DHDH, TBC1D9B, GRN, GATM, CCT6B, CD58, MACROH2A2, PRR7, PLEKHF2, SH3BP2, MRPL33, NPC1L1, KRT8, GRHPR, FLT3LG, RPL37A, RPL29, ZNF701, DCAF6, MVP, PIPOX, DDAH1, ZNF598, PUS10,
CYB561, NCF2, FAF1, RAMP2, ATP2A3, ARPP21, NCOA5, RSPO2, HSP90B1, HEXD, MRPS12, AKR1D1, USP10, SETD5, AP2S1, KANTR, LCN15, TTC39B, NKX2-2, ABCD4, IQCN, IL1RN, CHD4, HP1BP3, SLC71A2,
PRKAB2, NDC1, PRAME, NSUN6, AMOT, PAQR8, H2AC25, IL40, RPRD1B, BCL7B, FRRS1L, ZNF229, HNF1A, FAH, GPATCH4, TCP1, CLDND1, LOXL1, ZNF707, TMED8, SPARC, HIVEP1, MYL9, ZIC1, ZDHHC21,
RAD51, IER5, MED18, COQ7, ZPBP, SLC46A1, ATP1B1, NHLRC3, RABEPK, ACYP2, MLYCD, COX16, FRMD4A, SNX4, OSBPL6, SAMD15, MTSS2, SGMS2, MINDY4, FAS, CCDC124, SEMA6C, ZBTB9, CHMP4C, ABHD16A,
MORN3, EXOSC3, CELSR2, ZC3H12A, TNRC6A, DVL1, ITPRIPL1, METTL9, H3C15, TSLIG3C, NEXMIF, ADAMTS4, HAL, TXNDC15, EPHX2, CNOT7, NXPE1, TTC27, HCLS1, RSPH1, NTF3, GOLGA8B, NECTIN3, URB2, STX5,
CDK10, SMAD2, ASF1A, SPRTN, HR, GDI1, KLHL12, ARHGEF6, DNAJC3, TMC6, STK36, GATC, ZNF526, IRAG1, MAST2, PIK3C2B, CTSO, TP53BP2, DDI2, RBM15, SF1, SSBP2, RGSL1, MUC4, NAPB,
SEC63, TCP11L2, MT1X, NPRL2, PPM1F, SPZ1, ZNF787, CFAP36, KLF11, CLK4, UIMC1, ATF7-NPFF, ZNF85, NPAT, PNKD, WNT10B, RMDN3, ARRDC2, GRINA, SH3GL1, H2AC4, GPR180, TXLNA, ATG4B, ZNF132,
BLVRB, BAIAP3, ZNF611, PIGV, ATG9A, PLEKHG5, CRNKL1, ARHGEF3, TROAP, PYCR2, SLC37A1, FOLR2, RRP1B, ESRP2, TTLL7, WWP2, UBE2R2, RPS27, TRIM37, ESPL1, GBX1, BRD9, UGT1A6, DPP9, NDUFV2,
FGF11, SLC6A12, BMP1, IFT25, IKZF5, MPZL2, CDADC1, SFT2D1, RRBP1, CAAP1, IFT57, OST4, MYL4, NCK2, MOSPD3, EMSY, CPT2, HS2ST1, DNPEP, RNF6, PBX4, POP4, TRAV1-2, PDE3A, ATP6V1G2,
DUSP19, FAM161B, RAB33B, ARHGAP42, MTSS1, CYB5R5, ZNF558, CLOCK, FUOM, ESR1, PIGG, OTUD6B, BRD7, RFFL, PHF20, PMEL, ZNRF1, NUDCD3, TFCP2L1, CD72, NR2C2AP, EEF1AKMT2, RPP40, TSPYL4, RADX,
KNL1, IGFBP4, TMEM208, MBD6, ETV3, ABCE1, POLG2, PGP, NPM3, MKRN1, PLEKHN1, RBM7, RREB1, HTT, PGD, C1orf56, OTULIN, EEF1E1-BLOC1S5, NAE1, FLYWCH1, CALML4, ATRNL1, DHPS, SKA3, PRSS16,
ZFAT, UBC, MYL12B, MFSD2A, SLC41A2, ASTL, COPS5, POLR2B, NCDN, ZNF510, KHDRBS1, EIF2AK1, CIAO1, PSMC6, WDR5, ALOX15, HOMER2, NCKAP5L, TRUB2, SPICE1, POGZ, CFAP74, LACC1, OGFRL1, SH2B2,
GSK3B, MRRF, HEPH, WDR41, TMEM80, UBXN2A, SPPL3, APC, PRKAA1, CLPTM1, HRH1, SEPTIN5, TMED9, EML2, DYNC1I1, CREB5, ACYP1, FIP1L1, ZNF251, NOL6, IFT38, NT5E, RNF166, CCDC28A-AS1, MTCL2,
SIRT3, PARP14, TMEM223, COG5, NEDD4L, RNF223, CYFIP2, UGGT2, CYTIP, ICAM5, ALKBH7, PRR5-ARHGAP8, THOC7, USF1, FYN, RANBP9, SMAGP, DDX51, PRKX, FAXDC2, SCAMP5, MCM5, USP36, CROCC, LKAAEAR1,
RPS14, LIPT1, ZEB1, SDK1, IL2RG, EGR1, NFRKB, SLBP, DOP1A, DEK, FMO2, IGF2BP2, DUSP1, FOXH1, MSANTD3, ITFG2, SRSF6, TRIM6-TRIM34, RRM1, FHOD3, FAM43A, NOS1AP, ZNF460, PCSK6, FBXO24,
ADAM17, FTL, MTERF2, DNAJC25, PISD, PALLD, YES1, METTL6, TLCD3A, OTUD7B, PDCD2, ADGRG1, APOL3, CTR9, ECI1, SHARPIN, ABCA8, DCAF7, IGHV3-73, GRM8, ADAP2, GIT1, ABCA4, TMEM217, STK3,
RARRES1, RCN2, BMPR1A, FGFR2, F12, FRMD8, CHD1L, SPIRE1, FES, CHPF, EPS8, ADCY6, CPEB4, FNIP2, SLC43A3, HLA-B, ART4, SCN4B, CD3E, LDLRAD3, BAZ2B, ZNF410, GINS2, MFF, STRADA,
VHL, GALNT1, CENPB, BLMH, CCDC136, LATS2, NADK, GGT1, NUFIP1, KYAT1, ANAPC13, ACACA, LPIN3, TSC22D1, AURKC, RAB12, TTC21B, PHF13, FXYD5, ZDHHC1, USF2, UTP3, SLC27A3, RNF10, ZNF224,
PMM2, SLC35B2, EIF3H, ASTN1, IMPA2, FBN2, MYL3, ARPP19, RAB35, EIF3F, BLOC1S3, NDUFB7, CPNE3, DNAJB12, RPL27, GEN1, BACH1, MAPRE1, PIAS3, MTPAP, RCC1, GMPPB, DIPK1B, HDDC2, CFAP210,
GDPD5, SEC22A, CHAC2, PSEN1, BAG6, ZBTB7A, CORO7, ABCB6, SLC24A1, PLEKHG1, NONO, SLC26A11, EFNB2, CORO1C, NIBAN3, SNRPF, WNK2, MTURN, ZNF527, RPL27A, NMNAT3, GSTP1, CINP, ARL4D, NAT14,
SLC35A1, TAF9, IBTK, PPP1R42, BAMBI, AOPEP, SNAI1, PHKA2, TMTC1, PPP2R3B, SRFBP1, ANKHD1, EMC10, TET3, ZNF248, MLF2, RPS6KA1, GLRB, AKIRIN1, MED15, CSNK1A1, VWA1, PDE2A, TMSB15B, UBAC1
